Gene list: Exc L2 LINC00507 GLRA3 - Brain
Species: Homo sapiens
Database: Enrichr library HuBMAP ASCTplusB augmented 2022
Set type: marker genes of a cell type
Resource: https://hubmapconsortium.github.io/ccf-asct-reporter/

Genes (103):
RAB3GAP1, MFF, DNM1L, SASH1, SEPTIN7, STX12, PKIG, DESI1, TEX2, ATP6V1C1, STK39, PKP4, SPTBN1, AGPAT3, SEC14L2, DUSP3, ERLEC1, NDEL1, MOCS2, GATB, ATP6V1D, SERPINE2, NDFIP2, CFAP36, PEA15,
PYGB, ATP2A2, PINK1, NCKAP1, IDH3A, MAP4, MICU1, TYRO3, UGP2, MTA3, RAB6A, PFKM, KIAA0319L, SLC25A12, PPP2CB, RAP1GDS1, PPP1R7, GRB10, OPTN, USP46, LOC101928278, MAP2K4, VAPB, ATP6V1E1, NUDCD3,
PLPP3, PDPK1, KLC1, PITPNA, SGCB, BACE1, ADD3, NFE2L1, HARS1, BTRC, PIK3CB, ADD1, SCHIP1, PTPN11, TECPR2, PTPRA, RTN4, RCAN1, RNF11, LINC01378, ZCCHC17, SPIRE1, MDH1, HABP4, KIFAP3,
ARL8B, SGCE, APP, AKTIP, AHCYL1, RETREG2, TSC22D1, LARP6, PFN2, DYNC1LI2, AP3S2, RAB5B, DSTYK, CLSTN1, EHBP1, GLUD1, PAFAH1B1, DCTN1, KIF3B, ATG13, APBB2, KCTD1, KIFBP, LANCL1, MAPK1,
PPME1, MAP2K1, ATP1A1
